Decreased adiponectin level
Homo sapiens, Human Phenotype Ontology gene annotations

A reduced circulating concentration of adiponectin, a 30-kDa complement C1-related protein that is the most abundant secreted protein expressed in adipose tissue.

Identifier: HP:0030685
Parent terms: is a Abnormal adiponectin level

Genes with this phenotype in their diseases (6):
- ADIPOQ (adiponectin, C1Q and collagen domain containing): Hypoadiponectinemia (OMIM:612556, 12/12)
- AKT2 (AKT serine/threonine kinase 2): AKT2-related familial partial lipodystrophy (ORPHA:79085, very frequent)
- CIDEC (cell death inducing DFFA like effector c): CIDEC-related familial partial lipodystrophy (ORPHA:435651, very frequent); CIDEC-related familial partial lipodystrophy (OMIM:615238, 1/1)
- LIPE (lipase E, hormone sensitive type): LIPE-related familial partial lipodystrophy (ORPHA:435660, very frequent)
- LMNA (lamin A/C): Autosomal semi-dominant severe lipodystrophic laminopathy (ORPHA:280365, frequent)
- PCYT1A (phosphate cytidylyltransferase 1A, choline): Congenital Generalized Lipodystrophy Type 5 (OMIM:620680, 1/1)
